PTPRF
Homo sapiens, miEAA, NPInter precursor

microRNAs (4):
- hsa-mir-1260b
- hsa-mir-148b
- hsa-mir-148a
- hsa-mir-24-1
